supercomplex
Homo sapiens, Harmonizome dataset GeneRIF Biological Term Annotations

Set type: biological term
Association: gene-biological term associations from literature-supported statements describing functions of genes
Measurement: association by literature curation

Genes (8):
- USP15 (ubiquitin specific peptidase 15)
- CHD4 (chromodomain helicase DNA binding protein 4)
- TRIM27 (tripartite motif containing 27)
- CTNNB1 (catenin beta 1)
- APC (APC regulator of Wnt signaling pathway)
- CTNND1 (catenin delta 1)
- UQCRC2 (ubiquinol-cytochrome c reductase core protein 2)
- SMARCA4 (SWI/SNF related BAF chromatin remodeling complex subunit ATPase 4)
